GCM2
Homo sapiens, Harmonizome dataset JASPAR Predicted Human Transcription Factor Targets 2025

Link: https://ncbi.nlm.nih.gov/gene/9247
Set type: transcription factor
Association: target gene-transcription factor associations predicted using known transcription factor binding site motifs
Measurement: association by computational motif search

Genes (2432):
ASMTL, ECHS1, SERPINF2, CIMAP1A, SCO2, SHOX, PRR20E, ADRB1, CDC42BPG, TSPY10, SYCE3, PXDN, CD300A, OAZ2, TCP10L, STX1B, RASGRF2, SSH2, LHFPL3, TSPYL2, QTGAL, MRPL23, SLC45A4, COMMD3-BMI1, PTBP1,
TVP23C-CDRT4, MRPL41, MYZAP, SPATC1L, KRTAP5-11, OR2T34, LRP3, DNER, H4C15, EEF1D, TPRX2, ARRDC1, H3C13, MAGEA2, TRIM6-TRIM34, SPRN, GTPBP10, MAGEA6, BHLHA15, PRAME, CPEB4, PHRF1, COX7A1, AQP12A, VAMP2,
SYCE1, DNMT3L, PKN1, GPR180, PDE8B, H2AC11, VARS1, SPANXA2, RACGAP1, LPCAT1, CEBPA, KCNK12, NCKAP5L, TSPAN9, CUL9, GALNTL6, SMIM29, PRRG3, POU2AF3, ARMCX5-GPRASP2, PCDH8, ARPIN-AP3S2, HNRNPLL, BCL11B, QSOX1,
UBE2Z, TIMP2, SCAF1, NHLRC1, OXCT2, POTEB3, DZIP1, ECI2, EPHA1, PRKCA, PHLDA2, VAMP7, HMGCLL1, CCNF, TTC22, TRIB2, USP48, CLBA1, TTLL8, RBMXL1, KYAT3, GLS2, FNDC10, PPP1R16A, ZCRB1,
CHEK2, AURKAIP1, ZBTB46, ZNF555, TLCD2, SLC35E4, SHKBP1, PRPF40A, SMIM10L2B, UBL4A, FDFT1, ING3, SNCG, MPPE1, GSDMD, GATA2, SGSM3, CCDC71L, FAM78B, NPY4R2, EID2, NELFB, TRIM27, NLRP4, RIMS4,
DOK7, CAMTA1, KATNB1, KDM1A, CNRIP1, FA2H, SLC39A13-AS1, GEMIN4, ARPC4-TTLL3, SPANXA1, SPACA5B, C1QL4, JPH4, H2BC4, KANK4, C2CD4C, C1QTNF5, MAFB, HES4, FRAT2, CHKB, NTAN1, SESTD1, STIMATE, STIMATE-MUSTN1,
SSH1, ADCY5, PRR22, SCUBE1, RPL18A, SH2D2A, NUDT19, ZDHHC21, POLL, AMPH, VAX2, FBP1, NEUROG1, MCM7, AK8, CD151, RASSF3, SFTPA2, SLC1A2, PPP1R35, OMP, U2SURP, ZFYVE28, MYPOP, TRIM36,
CALY, TBCK, KMT2C, FGF19, SFXN3, TMEM26, EIF4E3, SSTR2, ARHGAP45, FOXO4, KANK1, NR1H4, PPP1R3G, CIMIP3, B3GAT2, CDH15, PEDS1, CYBC1, SPEG, MPV17L, POFUT1, METTL8, FCHO1, PLAGL2, VEGFA,
SOCS3, LIN9, NDST2, GDNF, EDC4, RNF144A, TRMT10B, DCUN1D3, LYRM1, ERI2, TGFA, WDR97, PPP6R1, GBX2, SHARPIN, FASN, ADISSP, SACK1H, FAXDC2, YPEL3, HERC5, SCLY, MRNIP, DIPK1B, MAP2K7,
CPA1, KCTD13, TRIM58, PNMA6A, COL18A1, STK39, UBE2S, SLC25A1, FAM131B, MAGEA10, ZNFX1, FOXH1, GIT1, CSAG3, APBB1, ZFP41, VANGL1, LGI2, RPL15, MANF, PIANP, ARHGDIG, KCNIP4, SLC29A3, NGFR,
NAV1, SOX10, METTL1, AADAT, EGR2, ACTR1B, SBNO2, CABP2, SLC38A3, SYNJ2, KRTAP2-3, ZNF700, SH3KBP1, FGD1, ABCD1, GPS2, HMGN1, TCEA2, SAMD4B, GMFG, ZNF865, MADCAM1, NKX1-1, SPNS2, TRIM11,
SRSF12, LRIG1, GPNMB, SRMS, ZNF823, SCARA5, HOXA4, METTL26, RBP1, HLA-DOA, MICB, SOX7, ITM2C, IHH, ZNF783, SELENON, PKDREJ, SOX18, PIP4K2A, EFNA1, WSB2, SDK1, NPPB, ZNF496, PAGR1,
POLD1, SUPT3H, AFF4, ACO2, ZNF341, DAZ3, DAZ1, WEE2, DENND11, AFF2, GOLGA8G, AUTS2, HID1, DUSP15, TRIM7, CWC22, NLRP3, NFXL1, POU3F3, ZBTB21, TCL1A, DRD4, SPNS1, NRG2, SSBP4,
PPAN-P2RY11, TEX46, AIRE, LAP3, PSAT1, SPANXD, MCEMP1, LMBRD1, CRABP1, CCN2, TIMM9, SPRYD3, ASB10, SLC16A1, CGREF1, RHPN1, ZNF599, ZBTB32, PIP5KL1, DKK3, ROCK1, PLA2G15, MNX1, TIMP1, ZNF267,
LAMP1, SMG9, ANKHD1-EIF4EBP3, ANKHD1, OSCP1, NAA40, ATP6V0A1, TTYH3, NUDT3, PAQR9, PKIG, SAMM50, UBA52, DNHD1, CH25H, PNMA8A, PLCXD1, GALC, TRPM2, ABLIM2, SEMA4G, SYMPK, PATL2, UNC5A, NUDT17,
ALX3, CA12, PCDHGA5, SYT8, ITGB8, CYB5R1, RNF170, HOXA13, HCAR1, FBLN7, RORA, NSRP1, SGSM2, MMP9, SP3, ETV7, XTBD1, COLGALT2, TMEM121, STAB1, LGALS7B, ITGB1, CCDC74B, CACFD1, ZNF69,
SNTB2, CPNE8, RAD23A, APOA2, DAZAP1, E2F2, ZDHHC12, TMPO, PRR23A, PLK5, CCDC112, RGMA, LRFN2, HEATR6, LONP1, PRKCSH, SCRT1, PDE1C, ATF6B, TMEM47, TAC3, DCLK2, PSIP1, MYRF, PWWP2B,
POTEC, KANSL1, RALGPS2, ZNF277, RNF157, GAGE12C, GAGE1, GAGE13, GAGE12H, GAGE12J, GAGE12D, GAGE12G, GAGE2E, GAGE2A, GAGE12E, GAGE12F, PDCD2, RND2, VAT1, DMRTC1, TTLL10, DOCK10, BTBD17, ZHX3, HSPD1,
BRD4, PCYOX1L, PTDSS1, ASPNAT, CCM2, HOXC12, SLC9A5, TEX9, CBX6, STARD3NL, BMPR1A, WTIP, SMIM7, MARK1, MAP2K5, TUSC2, TMEM255B, DACH1, FZD10, FGF20, BOLL, KIF26A, GSG1L, POLR1G, CBX8,
ENTREP2, PRR5, TSHZ3, DNASE1, SLX4, ATP6V0A2, PCDHB16, PITRM1, ZNF483, CDO1, SPRY2, MRPL40, PPP2R2D, NCS1, SLC22A23, ESYT1, ZC3H10, PLPPR3, ANOS1, KMT2E, IRF7, CSF1R, TMEM53, GPT, CAPZB,
FAM131C, SLURP2, SLC22A3, REPS1, FES, ADAMTS5, BAD, SETMAR, JAKMIP1, RABAC1, RAD51C, HHIP, TMEM170B, GPRASP1, BBLN, ISG15, COL16A1, PCDH10, MYEF2, SLC12A1, OR2M7, MLST8, RGS12, SHCBP1L, DMTF1,
DCDC2, DNAAF9, SLITRK1, CCDC42, ADGRL1, TMPRSS9, TAF1C, LRRC4, PXMP2, GNG13, FNDC4, IGFL4, UGCG, ARHGEF3, TCF25, MXRA7, WNK2, TMEM185B, PTPRR, ARHGAP36, RTEL1, STMN3, FSCN1, BTG1, PCSK4,
KANK2, KRTAP10-5, ABCB6, TOR2A, CLCF1, MRPL20, R3HDM4, CSF2RA, LAMA1, DOCK11, ZNF672, RICTOR, ALPP, ARHGAP33, GUCY2D, S100A9, CLASP2, PGP, GCHFR, LRFN4, LDLRAD4, RHBDL1, NRCAM, TSKS, HTR6,
SH3BP4, GLTP, BEST2, HAPSTR1, NKX6-2, CACNB1, RPP25, KCNAB3, PTCH2, TM6SF1, TRIM25, LPAR2, WWC2, NACC2, ADO, TMEM179, IRX2, PDZD8, TMEM158, ALKAL1, SPDYC, NPSR1, FAM171B, RTKN, CERS1,
CHD3, CXCR4, SGPP1, IQUB, GOLGB1, PCDH12, GOLPH3, DCP1A, TMEM11, FTSJ3, CDK9, FLII, EN2, DNAJC30, BUD23, TSNARE1, LDLR, TMEM132A, GRIA3, SLC38A4, IL25, CDR2L, CLEC1B, DTX3, FBXW9,
CADM1, CALHM1, TNS1-AS1, PODXL2, SEMA4A, CAPN5, ANKRD12, ZNF497, ZNF584, ARL2BP, SLC22A31, ATP5ME, MTMR2, DTD1, POLE, AGXT, FAM221B, PABPC4L, RFC4, CTDSP1, TNNC1, TXN2, DCAF8, ABHD16A, TMEM50A,
MSRB2, PGA4, PGA5, SPOP, NAA60, C1QTNF1, CHRNA4, HOXD9, OPN1LW, LRP5, CTAGE8, CCDC160, FBXO3, DEF8, NECTIN1, PIWIL1, COL5A1, KIAA0319L, GCGR, EMC9, CNOT12, ZNF436, CACNA1H, KCNIP2, GYG2,
LIN7B, TEX30, TANGO2, ARVCF, ACTR8, ELFN2, COMTD1, HIC1, EPHB3, USO1, SIAH2, NDUFV1, MYO1E, NLRP14, ZNF214, TIRAP, CATSPER1, SLC66A2, PGPEP1, EPB41L4B, JPH1, USP17L1, USP17L4, ANKS3, DNAAF8,
CEBPB, PRDM5, FZR1, TOMM34, FOXE3, RNF103-CHMP3, MOCOS, PARP10, CTHRC1, TIMCC, UNC13D, INTS5, ODAD2, CHI3L1, ERN1, SLC12A7, PCDHAC2, DLEU7, CEP85L, ROGDI, UBFD1, EARS2, GPR75-ASB3, CPTP, INTS11,
MARVELD1, CD24, POLR1D, CPXM1, CHRND, RPL39L, ZBTB7A, RPL22, HS3ST5, RAB15, MPRIP, ACTA2, HSBP1, BTBD19, HIF3A, SRCIN1, SOX5, LZTS2, MAP4K2, ICMT, TMEM258, FEN1, FADS2, TGFBR3L, FOSL1,
COA4, EEF1AKMT3, FCMR, ZMYND10, GSDMA, AAMDC, MTHFD1, H2AX, FIZ1, PDGFC, ZNF732, HLA-DMA, RPL37, ATP11B, DUSP28, NAV2, TACSTD2, NUMBL, KCNC3, FREY1, XPO6, SRRM2, PRSS12, KIFC2, VGF,
RUFY4, ITGA8, NPTX1, NCOA3, PAIP1, SSTR3, LLGL1, ARHGEF25, BAZ1B, GOT2, SDR16C5, IQCF5, TCF7L2, SELENOO, APPBP2, TLE2, TRMT61A, ACTL7A, ADAM12, RAB11FIP2, PANX2, EIF4A1, TMSB4Y, KCNC1, SRPK1,
GGT1, STOM, OR2AE1, HES5, GOLGA8R, GOLGA8K, FBXL17, TGFB1, ANKRD13D, SMIM44, CNMD, SCAMP5, SLC16A8, SLIT3, NACAD, NR1D2, ARSA, OVOL2, IL23A, TFRC, RPL30, HIPK2, HSBP1L1, ENTPD2, ZNF221,
GLIPR2, CA9, UCMA, PTK7, DCUN1D5, MKRN1, HS2ST1, HSPA6, NR3C2, COMMD5, CUX1, GPN2, SPSB3, LMNA, DCAF12L1, PIAS3, TMEM38A, PPIB, CDK6, GOLGA8A, PDZD4, TIGD6, RPS6KL1, ACHE, GRAMD4,
SLC25A2, CIB2, SLC18A3, CNIH3, PRLR, RAB6A, WDR77, ARHGEF40, CTSE, APBB3, SLC35A4, QSOX2, PNKP, HIVEP1, PRKD2, DCAF5, TTLL6, NKX2-4, PREX1, TRIM75, CRLF2, AADACL3, ABCC8, MIDN, AZIN2,
PRKX, ECHDC3, ZDHHC2, SSX2B, NDUFAF8, SUN2, DNAL4, HOXD11, TCEAL6, LCN12, BRINP1, TMC6, LRRC8E, TUB, P2RX6, CD320, SRSF1, VWA5B2, TFAP4, FAM151A, CNTNAP5, TUBB4B, NOVA2, UMAD1, SH3D19,
PRKRIP1, UBE2G2, RNF223, ZNF175, H2AB2, ITGB7, TTLL9, LMNTD2, TMEM237, TMEM127, TCAIM, RUMY4, PKN2, NDUFV2, ATP5F1C, PPP2R3B, ZNHIT2, OXLD1, CCDC137, AKAP7, PCDH7, TADA3, NRG3, ZNF100, RGL3,
TJP1, H3C7, ZNF670, ZNF799, ZNF197, FBXO43, UBE2L6, TFAP2B, GALNT15, ZBTB11, ZNF829, ZNF568, POLR1B, CS, CHLSN, TMCO5A, RNF141, LILRB2, ORMDL1, FXR2, ZFP3, NXT1, MIEN1, CTSG, SPATA31C1,
BCLAF1, PTPRU, KCTD17, IL21R, PLEKHM1, PLGLB1, KRTAP9-3, IFFO2, NUB1, ERCC6, NEK3, COL9A2, HYAL2, OSER1, GALNT1, KCNQ2, FAM161B, RAB12, NEXN, NPIPA2, RALGAPA2, TMEM275, GRTP1, PCDH9, CXCL3,
BPNT2, CD302, SH3PXD2B, BIN2, HSF5, CCDC85A, EXOC3L4, MCUR1, ACAN, TMX4, SGTA, P4HA2, HCRTR1, AQP6, ZNF684, HYKK, LILRA6, EMC8, SYTL4, SCRIB, DUSP8, SNAPC1, BLTP3A, MBLAC2, CPSF1,
SNRNP25, OR2W1, SLC9A3, FAM111B, FAM237A, ABCB8, SMCO2, SYP, CCDC6, RNF121, STH, MPG, DENND10, VDR, SLC39A2, PAX2, C1GALT1C1L, NEUROG2, RPN1, REEP2, CERS6, OR7G1, PEDS1-UBE2V1, THOC5, NTN1,
VWA7, RPLP2, LRRC38, WDSUB1, CNOT6L, MEIS3, RAB11FIP4, GRIK4, NHLH1, FAM227A, LNPEP, TMEM147, KMT2B, TRIM29, MAP4K3, RBM15B, CATSPERD, SLC25A37, MKNK2, PDE6H, YPEL4, SLC25A22, KCNK3, TMEM247, GDI1,
TMEM45A, MLLT6, PPIC, LY6S-AS1, HOOK3, GRINA, CDK17, SEMA7A, ABHD15, RD3, PRRX1, APBA2, CCDC8, JKAMP, L3HYPDH, RUNX1T1, PNMA3, MAPK9, SLC26A1, CCDC68, TPSAB1, DHX9, THBD, TRAPPC14, HS6ST3,
GGT5, MCAM, CD44, PDGFB, TSG101, FUCA2, ZDHHC17, MTERF3, CFAP77, ASIC1, BMS1, CDC42EP1, KRABD4, MAN2B2, RUNDC3A, RPS15, ZNF302, SCGB2B2, TUBB4A, KIF22, ZNF14, CD6, LGI4, RASGEF1C, TBC1D3G,
NFKBIE, P2RY4, TSGA10, KIAA1143, KIF15, PCGF6, LPCAT3, ZNF124, FAM234B, SPMIP5, NDUFS8, TUBB3, KLF15, ZBTB25, MAPK1, POLR2L, MOGAT1, MEF2A, SUN1, TTL, OR2B8, RPL39, TTBK1, HOGA1, NDUFA13,
TSSK6, ZNF500, ALOX15, METTL22, TRMT10A, MTTP, INHBE, ZNF772, TSLIG3A, ANKRD9, ZNF563, CACNB4, MRPL36, RTP5, PIGP, CEP152, METTL24, MTA3, SLC75A1, DIAPH2, STAU1, KBTBD13, EGR1, FSTL4, RESF1,
ACTMAP, CDH9, MORN3, TOP2B, KDM3B, RTL5, NLRC5, L2HGDH, DMAC2L, NR2E3, USP9X, IL16, SCGB2A1, ABL1, PRSS36, CUEDC2, ALDH3A1, NAPB, APIP, PRR23B, SLC6A6, RPL10L, CAMKMT, PREPL, FGD4,
CYP2W1, DPH6, PPP1R14C, EPSTI1, B3GALT6, SYNM, TECR, RD3L, MMADHC, BCL9L, UCN2, TRMT1L, LHX3, FBL, UBE2E2, DEDD, TAFA5, OR2A4, ZNF443, SEC14L2, ACVR2B, PLXNB2, KMT5B, CFAP97, MALT1,
REXO2, DERL3, BCL11A, LLGL2, NOSIP, OR10AD1, KCNMB3, PLXNA1, FANCB, CTPS2, HUWE1, CRY1, MYL12B, CARMIL2, MAP3K3, TRPC3, GPR27, RAB6B, PDLIM1, SLC22A4, SPOCD1, ARMC6, VTN, OGFOD2, PAFAH1B2,
NIPAL4, APCDD1L, PIK3R1, GSKIP, TP53I13, SDF2L1, CDR2, SHF, ENHO, VDAC1, TNS2, PPFIBP2, ASGR1, HSPBP1, NFKBIA, CCDC18, ALG2, AQP3, SRRM4, SEC61B, RTL1, RNF20, PGAP4, IL1RAPL1, SF3B6,
PER2, ELMO2, PRRT3, SNX3, SMG7, GJB2, SAP25, SLC17A5, EIF2AK4, CTSF, KIAA1549, SNRPE, SERPINB6, HTRA1, TBC1D3I, PDZK1IP1, CEP162, CDC16, CAMK2G, HSPA2, ZNF678, RABL6, FOXM1, TULP3, DOCK2,
PODNL1, ALX1, WASF1, CDC40, HDAC11, TSPY8, TSPY2, TSPY4, TSPY9, HYLS1, HS3ST2, CD55, CD244, HSD3B2, MAS1L, DENND6A, PIK3C2B, SEL1L2, ZBED4, MEGF8, WHR1, ANKRD37, TTYH1, CPVL, HACE1,
SORT1, FCHSD1, DHRS13, PHLPP1, SMDT1, EN1, NPIPA6, ZFP62, UGP2, DNAJC11, EIF4G3, H2AC19, KCNK5, B4GALT5, TTF1, VPS26B, RCOR2, MARCHF9, EIF4ENIF1, SLC8A2, BMPR2, CERS3, NR0B1, GATAD2A, SP9,
CHDH, AKAP10, RBX1, PANK3, SLC6A8, PDIA2, H2BW1, CBX7, SHH, ZFP28, CYTL1, MYCBPAP, WDR86, WDR27, PIK3AP1, RNF225, ARHGAP26, AP2A1, LRRC47, ZFYVE9, PYCR1, NIPAL2, ETF1, IER2, STX10,
CLIC1, ACKR4, TGOLN2, PARP2, SLFN12, TIFA, NRTN, SEL1L3, DCAKD, THEM5, LYL1, SYT12, TBC1D9B, H3-7, CAMTA2, RAP1GAP2, IRF2BPL, PARK7, AFTPH, ZMIZ1, SLC14A1, GATM, AFG2B, RABL2B, KCNQ5,
CFAP73, ANKRD34B, PRDM16, TTC16, THSD7B, STEAP3, GPCPD1, SHISA7, KLHL18, VWF, ZBED8, HS3ST3B1, PHF20, MTFR2, RAB2A, TMED8, SAMD15, USP32, CNBD2, SLC24A4, TUBG1, PAX3, FAM219A, CCDC146, CAMK2D,
SMNDC1, STYK1, PI4KA, NXF3, MOGAT3, RAET1L, MRC2, PRRT1B, PECR, SSX2IP, KIAA1671, KIAA1549L, GLDN, PMM1, HOXC4, LRGUK, SYT5, ATOH7, YKT6, CCR3, POLR3B, PKP2, SMIM41, FAIM2, ATXN1,
ITPRIPL2, PPP3CA, HOXD13, ARHGAP31, MBTD1, SLC5A1, GOLT1B, RECQL, GSTZ1, CCL21, ALDH18A1, FUNDC1, NRG1, ACP4, IL17RA, GSC2, HAUS5, ZNF296, MX2, SOCS6, JMJD7, JMJD7-PLA2G4B, RTL6, CYP4B1, FTCD,
TSPO2, ATP2B4, BTBD18, ZNF43, S100A6, UXT, DUSP6, TBX2, ITPKB, COL12A1, REEP6, TGDS, MAGED4, MPST, TTLL7, PSG4, CHRNA2, CALR3, METAP1, TRABD2A, PRDM15, ZNF208, ASB6, ARL15, AP1B1,
TSR3, GNPTG, SPATA32, TMPRSS6, SPATA2, PPP6C, DOC2B, GFPT2, TELO2, UBE2L5, LILRA5, CD8A, FAM174C, HBA1, HBA2, CELA1, CYFIP1, MACF1, RHOBTB1, MOGAT2, KCNT2, NUP160, STAU2, ENO2, NQO2,
PCNX4, SLC25A13, MRPS2, CHST2, RGS9BP, TENT5A, HNRNPUL1, DSC3, FGFR2, TAGLN, ZC3H12C, CEND1, IFT38, PIGW, SRPK3, GAL3ST3, CMPK2, HAS3, F3, EAF1, ETAA1, PGRMC1, ANO10, SYT13, ETV3,
GSX1, OTUD6A, CCDC92B, PLIN5, FAHD2B, ENO1, BHMT, NPM3, RSRC1, CCDC188, PPP1R3E, THAP6, NXPH4, THRSP, ZNF385C, YBX2, INSR, GCLM, UBE2J1, INO80, SRRM3, CCER2, MARCKSL1, DHDDS, SDK2,
RBKS, INTU, KCTD14, ZAR1, FLT4, COL4A1, TJP2, HOXA3, RTN2, TFF2, MPZ, NXNL2, PEPD, ZSCAN18, ZCCHC14, DRD1, DHRS1, NOP9, PDK3, CA10, DPP4, RYR3, SKOR2, GARNL3, CUEDC1,
NCOA5, PPP1R9B, ASXL3, SETD1A, EDIL3, IRS1, HDAC5, SELENOV, ZNF425, ZNF398, NBPF20, CRMP1, NBPF10, ADHFE1, CCDC63, SH2B1, KBTBD3, LIN7C, ADSS2, DCSTAMP, TRAF3, FBXL16, RSRP1, MBD4, MARCHF3,
SLC6A16, CCDC102A, ANGPTL4, THAP11, CASK, ARHGEF18, SORBS1, BACC1, LONP2, KIF1C, YEATS2, REELD1, CTAG1A, IFFO1, DNAJB6, DAW1, CYREN, POU3F1, MAP3K9, CRACDL, CMA1, ZBTB37, IL4R, CEP164, TRIR,
LMO4, RAB3A, GP1BB, PROP1, CYP46A1, OR52E8, OR52E6, FLYWCH2, MAGEA1, TRIP6, ZBTB14, KDM5C, LBHD2, PPP1R7, SLC6A20, PRLHR, PIK3R5, USB1, RNF24, ERO1A, ACD, DOCK4, DES, ATP2C2, B3GALNT1,
POTEM, POTEH, TFAP2C, CLASP1, SUGP2, RHOT2, RBM15, PRIMPOL, KRTAP5-10, ACOX2, SCGB3A2, TESK2, ACR, PPP1R13B, C1QL1, IQGAP1, CDPF1, CHML, CAND1, FAM43A, TMEM130, MLLT1, RAP2B, SIGLEC1, UBTD2,
TSPAN5, AQP2, B3GALNT2, PRICKLE4, TLE7, CHODL, OR51V1, TRIM77, ZNF101, RIMBP2, POTEJ, PHF8, CDCA5, ZFPL1, ZNF511-PRAP1, OIP5, MAPK12, LEP, PRKAR2A, UCN3, PLXNB1, ZNF48, TBL2, SHISA5, RASA4,
RASA4B, ASPA, CEP15, DNAJB8, RTL8A, USP3, USP19, SLC2A1, SLC20A1, PPP3CC, SERPINA2, UTP25, SPHKAP, MSANTD5, UBR5, TOR1B, MN1, MVD, WDCP, RPL12, LRSAM1, NMRK2, FRAT1, CORO7-PAM16, SLC38A9,
SLC2A4RG, C1D, MFSD2A, FBXO46, CITED4, USP37, TLCD4-RWDD3, SELENOP, PABPN1, RABGAP1L, SIM2, PYCR3, MOBP, PPM1H, OST4, STON2, BAMBI, TATDN3, PUDP, PRKAR2B, SLC9A7, PLA2G4B, MEPCE, STRADA, NAGLU,
MAJIN, PGM3, TMEM145, AQP5, ATP8A1, MOAP1, LYSET, IL15, MYBL1, CMC1, NKX2-6, CANT1, IL17RB, PLEKHH3, GATC, TRIAP1, DBX1, ZNF316, MAGED4B, LCAT, SMIM14, PLD5, RFX8, KRABD1, SLC5A8,
LYPD1, CPLX1, SERTAD4, APOLD1, BTBD1, ALPL, NKX6-1, ARHGAP23, TRAF4, CFAP99, FANCD2OS, PYGO1, CHRNA3, BMP7, DCAF15, FZD4, CXXC4, ATP6V1E2, KREMEN2, RAD51D, CAV2, PLEC, CPEB2, PTPN12, CTNNBIP1,
HLF, TMEM229A, EEIG1, CATSPER4, CYP51A1, SRFBP1, DPAGT1, PSMG4, FOSB, DBNDD1, LGALS4, TUBB2B, KRT85, CFAP43, GOSR2, TBC1D24, RRAS, RALGPS1, WFIKKN2, POLDIP2, VMA12, PILRA, RPS12, PRAG1, MROH8,
SEPTIN11, AMIGO2, CHRFAM7A, NFYB, ZDHHC11B, JARID2, ADAMTS17, GPM6B, BEND6, PCSK2, KCNJ12, UAP1L1, MFHAS1, TMEM210, ITGB3, JAK3, TBC1D7, CCDC93, NYAP1, HMX3, SCAF4, CNGA1, CLN8, IFITM5, IER3,
LCN10, CD300LG, TSPAN4, MARCKS, SLC6A18, APCDD1, RHOA, SLC16A2, DENND4B, ANKRD36, ANK1, SCO1, ADPRM, CTXN1, PKD1, ZNF707, HLX, ALG11, GHITM, ISL2, EIF3B, SNX8, LTBR, RPL7, SURF1,
SURF2, UBE2U, SGPP2, CYS1, PHTF1, CDC42BPB, BSX, CLEC4D, PCP2, HIPK4, ESRP1, CCNYL1, OPTC, MTR, PLAAT4, TEDC1, USP24, WNT2, ZC3H14, DCAF12L2, PENK, CYP4F2, CCR5, NHSL1, STBD1,
KALRN, RAN, LRRC72, GNA14, RIPK2, CES2, CIAO2B, ZNF135, WDFY1, TK1, AFMID, PRDX2, PRKN, THSD8, MYO10, GPR137, LCE7A, NAT9, MSI1, SLC38A12, CELF6, ZNF709, NYNRIN, TP53INP1, CARM1,
MMRN2, WWC3, SLC27A4, IQCF6, ARPC5L, RPL35, ETHE1, RABGEF1, CRTAC1, PDCL, HPCA, ADCY8, OLIG1, HECTD1, EPOP, DMWD, ACOT7, CAMSAP3, CARD11, KCNH8, FIGNL2, RNF187, GPC5, GOLGA8M, FUCA1,
FRAS1, XXYLT1, EPS8L2, IL12RB2, NOTCH3, SIGIRR, LTBP3, BORCS6, MAP3K21, NPRL2, SEMA6D, CSNK1A1L, SPRYD7, P4HTM, MAGEC2, PHACTR2, MAMDC2, BNIP3, MKX, FAM153A, SLC8B1, CCT8L2, VGLL4, ZBTB7B, FXYD2,
RNF217, CHST11, WNT4, REEP1, INTS15, WIPF1, HDAC7, CPNE4, TRH, ZNF749, CENPF, AMMECR1L, PMPCA, ENTR1, HES2, ESPN, NBR1, BRCA1, CFAP53, SPECC1L, SKAP1, LRIG3, UBE2O, SFMBT2, TUBA1B,
ZBTB48, GATD3, PRR36, EBF2, GAREM1, FBLIM1, RSL24D1, FAM3D, GIMAP5, TWIST2, GOLGA2, ZNF462, CDKN2AIP, OPRK1, MAN1A1, ORAI3, GRHL1, GNAT1, RNASEH1, LCMT2, MAPDA, PHF2, FLVCR2, SARS1, SNAPC4,
KRTAP10-7, SWI5, ATP1B4, SKIDA1, HSPA4, PAQR6, VANGL2, GAS2L1, CSDE1, RNF103, ADAP2, TEFM, SYCE2, SAFB2, TMEM259, MGMT, NTN4, ACOXL, CEP19, KLF16, STAC, GSTCD, ACE, TMC2, CNGB1,
CLMN, NUP50, UNC119, ZFTRAF1, TRIM65, UNC5D, FAU, NUFIP2, MEX3D, ARFGEF3, GPR65, PRAP1, PLPP2, ARL6IP4, NPPA, PLA2G2D, GPR179, ANKRD18B, ACTR3B, FBXO2, TMEM141, ENTPD6, PTPRT, RFLNA, RPIA,
EIF2AK3, CSHL1, LGALS12, ETNK2, BPIFB3, PADI2, NPTXR, JPT2, RNASEH2A, NALF2, DCLK1, CASZ1, MRGPRF, VPS9D1, DICER1, CEP192, LRATD1, ST8SIA6, FFAR4, ELAVL3, SPTY2D1, TRIB1, PTPRA, HBEGF, TMDD1,
BHLHE40, FLCN, NME3, ADGRA3, CYTH1, FOXF2, ADAM8, CHPF2, MUC3B, ZDHHC23, GABRE, DLX2, FAM47B, ARID3A, SIN3A, ATP1A3, AMZ1, GOLGA4, QRICH1, KIF5B, VRTN, ABCD4, BEND7, ICAM5, NUDCD2,
SNX17, XBP1, ZFPM1, CHAF1A, SLC16A11, WNT11, INPP5E, GRK5, ARID4B, IQCC, ADAMTS9, CXCL16, KAT2B, ARAP2, AMIGO1, RCAN3, NFX1, ATG9B, SGSH, HSPE1-MOB4, HSPE1, GALNT9, PACS2, AP3D1, MYH14,
ABHD12B, FAAP100, ZNF641, SKOR1, FOXS1, OR7C2, COX8A, B4GALT2, HMGXB3, IDH3A, ANKRD39, ANKRD23, ABHD10, MECP2, B3GALT4, NELL1, GBE1, CNOT2, PJA1, RERG, SH3GLB2, ARSD, NMU, KCTD11, TBC1D10C,
PIGO, RAB33A, TP53I3, FAM47E-STBD1, LRP1B, LMTK1, CPNE9, NRAS, MGAT4D, MTMR10, TMEM92, RDH13, KMT2A, SNRNP27, ARFGAP2, SPEM2, LY6H, NCF1, ABCC6, CLIC4, UNC5C, JAKMIP3, EIF4A3, WNT7A, COBL,
TMED2, IRX1, MFAP3L, PPIF, OLFM4, DNASE1L2, MMEL1, IFNL4, DGKA, IRF8, CDKN1C, HOXB1, MRFAP1L1, SWT1, SMPD4, ARSG, DOK3, KCNQ1, ANKRD52, RASSF9, ZFYVE26, PABPC1, PEMT, SPAAR, CHMP2A,
TNFAIP1, IFT20, SYNPO, EMP3, TRIL, TXNRD1, SIX2, HEY1, PRPH2, EPHB4, SDCCAG8, ASF1B, NOL10, KLF14, PIAS1, TUBB, FZD9, PPM1M, GOLGA8O, KRT81, FAM220A, SMIM10L3, TMEM239, HCFC1, POLRMT,
MCMBP, SEC23IP, PRR18, DLGAP3, ENOPH1, HNRNPDL, KRTAP2-2, CFLAR, TLCD3B, SLC24A3, IDH3G, TSPOAP1, CRIM1, NAPRT, TMTC1, FAM181A, WNT1, COX5A, TMEM88, BAIAP2L1, TBC1D10B, MYL11, CDH23, HAUS2, LRRC57,
IGFBP3, MEX3A, MYO19, DOC2A, REPS2, LTC4S, ERCC6L2, SYPL1, ARMCX3, SUSD5, PITPNM2, CCM2L, TAB1, SERPINB2, BCL2L13, MEDAG, PRXL2C, GDPD3, MRGPRG, NAT16, KLF3, ILF3, EFNB3, PTPRCAP, ARGFX,
PACS1, SLC36A3, KCTD5, WDR45B, DUOX2, DUOXA2, OR5H1, GPR119, INPP5B, ARRB1, PTGS1, FKBP5, TPX2, MRPL48, ASAP2, CIAO1, DDX55, ART5, CRYGB, PPY, SLC38A10, ENC1, RSPH3, ZNF554, SMPD3,
SIRT2, HOXC9, CPSF4L, ZC3HAV1L, SMIM15, USP21, TMEM185A, EIF3H, MTMR4, MRPL53, USHBP1, LPIN1, MAP3K1, EXD3, RHOD, NOXA1, IFT70A, PRICKLE1, HNRNPA1L2, RLIM, KIF21B, NPNT, PGRMC2, CERCAM, BAALC,
MLXIPL, MAPK8IP3, ZNF41, PROCA1, TXK, GSAP, FGF22, PRMT2, APOC2, ACTL9, PRNP, INSIG2, USF3, ALOX5, CACNA1F, PPP1R18, GOLT1A, CCS, DEFB125, SAXO4, TMEM132C, RHOXF2B, NRSN2, TSPEAR, DEFB103B,
ZFP69, RRAD, GAGE10, POT1, TAC4, SPACA1, BMP8B, TDRP, CERK, MRPL13, SPECC1, SHISA2, SMIM26, ERFE, ZKSCAN2, VTI1B, EIF3A, SYT6, FRMPD1, UROC1, TH, XRRA1, SPCS2, ILRUN, OR4C46,
POM121, RBAK-RBAKDN, GALR2, RAVER2, KRI1, OR2B3, B4GALNT1, RASAL1, ARMH1, RBM20, PHF3, FAM90A5, FAM90A13, FAM90A3, TRIM37, LRRC27, RANGAP1, ZNF597, HADHA, GOLGA6L24, GOLGA6L26, RTN1, STK4, EMC10, PRSS37,
FCRLB, SLC2A10, KIN, CCSER1, PRR7, PGM2L1, SMTNL2
